microRNA set: GO0046934 phosphatidylinositol 4 5 bisphosphate 3 kinase activity
Species: Mus musculus
Database: miEAA, miRWalk GO mature

microRNAs (2):
mmu-miR-324-3p mmu-miR-9-5p
